Disease: endometrial carcinoma
Species: Saccharomyces cerevisiae S288C
Database: Alliance of Genome Resources disease annotations
Description: A endometrial cancer that is located in the tissue lining the uterus.
Identifier: DOID:2871
Synonyms: carcinoma of endometrium; carcinoma of the endometrium; endometrial carcinomas; endometrioid carcinoma of female reproductive system; endometrium carcinoma; endometrium carcinomas
Parent terms: is a endometrial cancer; is a carcinoma
Child terms with annotated genes: uterine corpus endometrial carcinoma (1); Endometrioid Carcinomas (8)
Evidence codes: IEA electronic annotation

Associated genes (28):
- CCC2 (Cu(2+)-transporting P-type ATPase CCC2): marker via orthology, IEA based on ATP7B (Hsa)
- CDC28 (cyclin-dependent serine/threonine-protein kinase CDC28): marker via orthology, IEA based on CDK2 (Hsa)
- CLB1 (B-type cyclin CLB1): marker via orthology, IEA based on CCNB1 (Hsa)
- CLB2 (B-type cyclin CLB2): marker via orthology, IEA based on CCNB1 (Hsa)
- CLB3 (B-type cyclin CLB3): marker via orthology, IEA based on CCNB1 (Hsa)
- CLB4 (B-type cyclin CLB4): marker via orthology, IEA based on CCNB1 (Hsa)
- CLB5 (B-type cyclin CLB5): marker via orthology, IEA based on CCNB1 (Hsa)
- CLB6 (B-type cyclin CLB6): marker via orthology, IEA based on CCNB1 (Hsa)
- DUN1 (serine/threonine protein kinase DUN1): implicated via orthology, IEA based on CHEK2 (Hsa)
- ENO1 (phosphopyruvate hydratase ENO1): marker via orthology, IEA based on ENO2 (Hsa)
- ENO2 (phosphopyruvate hydratase ENO2): marker via orthology, IEA based on ENO2 (Hsa)
- ERR1 (phosphopyruvate hydratase ERR1): marker via orthology, IEA based on ENO2 (Hsa)
- ERR2 (phosphopyruvate hydratase ERR2): marker via orthology, IEA based on ENO2 (Hsa)
- ERR3 (phosphopyruvate hydratase ERR3): marker via orthology, IEA based on ENO2 (Hsa)
- FUS3 (mitogen-activated serine/threonine-protein kinase FUS3): marker via orthology, IEA based on MAPK1 (Hsa), MAPK3 (Hsa)
- HOS2 (histone deacetylase HOS2): marker via orthology, IEA based on HDAC3 (Hsa)
- IPL1 (aurora kinase): marker via orthology, IEA based on AURKB (Hsa); IEA based on AURKA (Hsa)
- KSS1 (mitogen-activated serine/threonine-protein kinase KSS1): marker via orthology, IEA based on MAPK1 (Hsa), MAPK3 (Hsa)
- LSB1 (Lsb1p): marker via orthology, IEA based on GRB2 (Hsa)
- MRK1 (putative serine/threonine protein kinase MRK1): marker via orthology, IEA based on GSK3B (Hsa)
- MSH3 (mismatch repair protein MSH3): implicated via orthology, IEA based on MSH3 (Hsa)
- PIN3 (Pin3p): marker via orthology, IEA based on GRB2 (Hsa)
- PKC1 (protein kinase C): marker via orthology, IEA based on PRKCA (Hsa)
- POL2 (DNA polymerase epsilon catalytic subunit): implicated via orthology, IEA based on POLE (Hsa)
- RIM11 (serine/threonine protein kinase RIM11): marker via orthology, IEA based on GSK3B (Hsa)
- SNT1 (Snt1p): marker via orthology, IEA based on NCOR2 (Hsa)
- TEP1 (putative phosphatidylinositol-3,4,5-trisphosphate 3-phosphatase): implicated via orthology, IEA based on PTEN (Hsa)
- TMA108 (Tma108p): marker via orthology, IEA based on ERAP1 (Hsa)

Further genes annotated to more specific terms (6):
- BET1 (Bet1p)
- HSH155 (U2 snRNP complex subunit HSH155)
- RNR2 (ribonucleotide-diphosphate reductase subunit RNR2)
- RNR4 (ribonucleotide-diphosphate reductase subunit RNR4)
- SFT1 (Sft1p)
- STP22 (ubiquitin-binding ESCRT-I subunit protein STP22)
